Organism: Canis lupus familiaris
Source: Gene Ontology annotations
Aspect: biological process
Evidence codes: IBA biological aspect of ancestor; IEA electronic annotation

Genes annotated directly (4):
- DCAKD (dephospho-CoA kinase domain containing): involved in, IEA; IBA
- PANK4 (pantothenate kinase 4 (inactive)): involved in, IEA; IBA
- PPCDC (phosphopantothenoylcysteine decarboxylase): involved in, IBA; IEA
- PPCS (phosphopantothenoylcysteine synthetase): involved in, IBA; IEA

Genes annotated directly: involved in, IEA (6):
PANK2, PANK1, PANK3, ACAT1, COASY, ACOT7

GO term: coenzyme A biosynthetic process
The chemical reactions and pathways resulting in the formation of coenzyme A, 3'-phosphoadenosine-(5')diphospho(4')pantatheine, an acyl carrier in many acylation and acyl-transfer reactions in which the intermediate is a thiol ester.
Identifier: GO:0015937
Synonyms: CoA biosynthesis; coenzyme A anabolism; coenzyme A biosynthesis; coenzyme A formation; coenzyme A synthesis
Parent terms: is a coenzyme A metabolic process; is a sulfur compound biosynthetic process; is a purine-containing compound biosynthetic process; is a nucleoside phosphate biosynthetic process
